# MP:0010392 prolonged QRS complex duration

Organism: Mus musculus
Source: Enrichr library MGI Mammalian Phenotype 2017
Set type: genes associated with a phenotype

Genes (24):
Cap2, Dmd, Dsp, Esrrg, Foxo3, Gja1, Gja5, Hopx, Idua, Irx3, Kcnq1, Lmna, Mir1a-2, Mylk3, Nkx2-5, Scn5a, Scube3, Setd2, Syne1, Tbx3, Tbx5, Thra, Vcl, Vegfa
